combined oxidative phosphorylation deficiency 8
Danio rerio, Alliance of Genome Resources disease annotations

A combined oxidative phosphorylation deficiency characterized by lethal infantile hypertrophic cardiomyopathy and in some cases subtle skeletal muscle and brain involvement that has material basis in homozygous or compound heterozygous mutation in the AARS2 gene on chromosome 6p21.1.

Identifier: DOID:0111479
Synonyms: COMBINED OXIDATIVE PHOSPHORYLATION DEFECT TYPE 8; COXPD8; fatal infantile mitochondrial cardiomyopathy; hypertrophic mitochondrial cardiomyopathy, fatal infantile
Parent terms: is a autosomal recessive disease; is a combined oxidative phosphorylation deficiency
Evidence codes: IEA electronic annotation

Associated genes (1):
- aars2 (alanyl-tRNA synthetase 2, mitochondrial (putative)): implicated via orthology, IEA based on AARS2 (Hsa)
